TOGARAM2 (Homo sapiens): relations recorded in MSigDB transcription factor motif sets

TOGARAM2 has its expression controlled by FOXL1; FOXQ1; IRF1.